MKRN1
Homo sapiens, miEAA, miRTarBase mature

microRNAs (11):
- hsa-let-7c-5p
- hsa-miR-106b-5p
- hsa-miR-17-5p
- hsa-miR-197-3p
- hsa-miR-20a-5p
- hsa-miR-20b-5p
- hsa-miR-373-3p
- hsa-miR-375-3p
- hsa-miR-519d-3p
- hsa-miR-574-3p
- hsa-miR-93-5p
